# Stat3 (signal transducer and activator of transcription 3)

Organism: Mus musculus
Source: TransmiR v3, ChIP-seq

Level 1: binding at a predicted promoter (222):
mmu-mir-706, mmu-mir-7011, mmu-mir-5627, mmu-mir-7658, mmu-mir-6240, mmu-mir-6930, mmu-mir-708, mmu-mir-299b, mmu-mir-9b-2, mmu-mir-7227, mmu-mir-1970c, mmu-mir-12188, mmu-mir-7211, mmu-let-7c-1, mmu-mir-3083b, mmu-mir-23a, mmu-mir-8116, mmu-mir-758, mmu-mir-99a, mmu-mir-687, mmu-mir-7656, mmu-mir-543, mmu-mir-6395, mmu-mir-204, mmu-mir-698,
mmu-mir-214, mmu-mir-8096, mmu-mir-1962, mmu-mir-688, mmu-mir-6957, mmu-mir-7681, mmu-mir-12187, mmu-mir-6933, mmu-mir-12185, mmu-mir-192, mmu-mir-376a, mmu-mir-34b, mmu-mir-7226, mmu-mir-494, mmu-mir-1193, mmu-mir-5615-1, mmu-mir-505, mmu-mir-670, mmu-mir-7093, mmu-mir-5131, mmu-mir-7671, mmu-mir-8095, mmu-mir-8109, mmu-mir-9-3, mmu-mir-7680,
mmu-mir-495, mmu-mir-12192, mmu-mir-329, mmu-mir-6236, mmu-mir-210, mmu-mir-92b, mmu-mir-664, mmu-mir-5129, mmu-mir-7685, mmu-mir-12206, mmu-mir-380, mmu-mir-7012, mmu-mir-12203, mmu-mir-27a, mmu-mir-680-1, mmu-mir-5119, mmu-mir-5113, mmu-mir-1231, mmu-mir-6922, mmu-mir-326, mmu-mir-488, mmu-mir-12200, mmu-mir-6937, mmu-mir-137, mmu-mir-101c,
mmu-mir-484, mmu-mir-3473c, mmu-mir-7005, mmu-mir-10a, mmu-mir-6976, mmu-mir-6987, mmu-mir-6912, mmu-mir-1943, mmu-mir-12196, mmu-mir-12197, mmu-mir-7044, mmu-mir-695, mmu-mir-12205, mmu-mir-615, mmu-mir-330, mmu-mir-1927, mmu-mir-300, mmu-mir-6963, mmu-mir-1893, mmu-mir-5126, mmu-mir-19b-1, mmu-mir-6934, mmu-mir-6924, mmu-mir-7115, mmu-mir-6936,
mmu-mir-24-2, mmu-mir-12202, mmu-mir-6909, mmu-mir-6402, mmu-mir-129-2, mmu-mir-139, mmu-mir-20a, mmu-mir-9768, mmu-mir-5106, mmu-mir-1945, mmu-mir-3473d, mmu-mir-3069, mmu-mir-6347, mmu-mir-17, mmu-mir-7b, mmu-mir-6394, mmu-mir-190b, mmu-mir-5104b, mmu-mir-667, mmu-mir-8119, mmu-mir-6989, mmu-mir-5620, mmu-mir-1953, mmu-mir-7004, mmu-let-7c-2,
mmu-mir-7031, mmu-mir-7082, mmu-mir-6941, mmu-mir-194-2, mmu-mir-6374, mmu-mir-378d, mmu-mir-6999, mmu-mir-103-1, mmu-mir-8120, mmu-mir-10b, mmu-mir-21c, mmu-mir-323, mmu-mir-6903, mmu-mir-6969, mmu-mir-92a-1, mmu-mir-128-1, mmu-mir-3093, mmu-mir-3473e, mmu-mir-376c, mmu-mir-6769b, mmu-mir-7086, mmu-mir-12180, mmu-mir-5046, mmu-mir-6929, mmu-mir-8115,
mmu-mir-12186, mmu-mir-6996, mmu-mir-1897, mmu-mir-1291, mmu-mir-8111, mmu-mir-6939, mmu-mir-6925, mmu-mir-187, mmu-mir-6896, mmu-mir-6362, mmu-mir-33, mmu-mir-3086, mmu-mir-3965, mmu-let-7b, mmu-mir-12191, mmu-mir-5136, mmu-mir-135b, mmu-mir-7687, mmu-mir-6927, mmu-mir-1948, mmu-mir-3062, mmu-mir-7084, mmu-mir-153, mmu-mir-874, mmu-mir-6973b,
mmu-mir-5100, mmu-mir-9b-3, mmu-mir-12198, mmu-mir-6919, mmu-mir-5625, mmu-mir-7055, mmu-mir-12201, mmu-mir-497b, mmu-mir-7023, mmu-mir-3073b, mmu-mir-376b, mmu-mir-34c, mmu-mir-7074, mmu-mir-666, mmu-mir-1191b, mmu-mir-26b, mmu-mir-760, mmu-mir-1961, mmu-mir-6361, mmu-mir-12193, mmu-mir-1902, mmu-mir-3089, mmu-mir-8107, mmu-mir-654, mmu-mir-6540,
mmu-mir-3074-2, mmu-mir-103-2, mmu-mir-6921, mmu-mir-692-3, mmu-mir-674, mmu-mir-6390, mmu-mir-19a, mmu-mir-101a, mmu-mir-5624, mmu-mir-3108, mmu-mir-18a, mmu-mir-1197, mmu-mir-679, mmu-mir-151, mmu-mir-8113, mmu-mir-5112, mmu-mir-199a-2, mmu-mir-135a-2, mmu-mir-9-1, mmu-mir-7001, mmu-mir-7040, mmu-mir-7073

Level 2: binding at a promoter supported by high-throughput data (301):
mmu-let-7a-1, mmu-let-7d, mmu-let-7e, mmu-let-7f-1, mmu-let-7f-2, mmu-let-7g, mmu-let-7i, mmu-mir-107, mmu-mir-1191a, mmu-mir-1192, mmu-mir-122, mmu-mir-1249, mmu-mir-125a, mmu-mir-132, mmu-mir-141, mmu-mir-142a, mmu-mir-146b, mmu-mir-147, mmu-mir-148a, mmu-mir-149, mmu-mir-150, mmu-mir-155, mmu-mir-181a-1, mmu-mir-181b-1, mmu-mir-182,
mmu-mir-183, mmu-mir-1839, mmu-mir-1843a, mmu-mir-185, mmu-mir-186, mmu-mir-1892, mmu-mir-1894, mmu-mir-1903, mmu-mir-191, mmu-mir-1929, mmu-mir-1930, mmu-mir-1933, mmu-mir-1938, mmu-mir-193a, mmu-mir-1942, mmu-mir-1947, mmu-mir-1956, mmu-mir-1957a, mmu-mir-1958, mmu-mir-1960, mmu-mir-1964, mmu-mir-1967, mmu-mir-1981, mmu-mir-1982, mmu-mir-1b,
mmu-mir-200a, mmu-mir-200b, mmu-mir-200c, mmu-mir-207, mmu-mir-212, mmu-mir-2139, mmu-mir-219b, mmu-mir-21a, mmu-mir-22, mmu-mir-23b, mmu-mir-24-1, mmu-mir-26a-2, mmu-mir-27b, mmu-mir-28a, mmu-mir-29a, mmu-mir-29b-1, mmu-mir-29b-2, mmu-mir-29c, mmu-mir-3057, mmu-mir-3058, mmu-mir-3061, mmu-mir-3064, mmu-mir-3066, mmu-mir-3067, mmu-mir-3075,
mmu-mir-3076, mmu-mir-3077, mmu-mir-3081, mmu-mir-3084-1, mmu-mir-3084-2, mmu-mir-3091, mmu-mir-3092, mmu-mir-3098, mmu-mir-30a, mmu-mir-30c-1, mmu-mir-30c-2, mmu-mir-30d, mmu-mir-30e, mmu-mir-3101, mmu-mir-3103, mmu-mir-3104, mmu-mir-3112, mmu-mir-3113, mmu-mir-320, mmu-mir-322, mmu-mir-324, mmu-mir-339, mmu-mir-342, mmu-mir-343, mmu-mir-344-1,
mmu-mir-344-2, mmu-mir-344b, mmu-mir-344c, mmu-mir-344d-1, mmu-mir-344d-2, mmu-mir-344d-3, mmu-mir-344e, mmu-mir-344g, mmu-mir-344h-1, mmu-mir-344h-2, mmu-mir-344i, mmu-mir-346, mmu-mir-3473a, mmu-mir-3473f, mmu-mir-3473g, mmu-mir-351, mmu-mir-3535, mmu-mir-3569, mmu-mir-3620, mmu-mir-375, mmu-mir-423, mmu-mir-425, mmu-mir-429, mmu-mir-450a-1, mmu-mir-450a-2,
mmu-mir-450b, mmu-mir-466q, mmu-mir-491, mmu-mir-499, mmu-mir-503, mmu-mir-5103, mmu-mir-5104, mmu-mir-5114, mmu-mir-5116, mmu-mir-5121, mmu-mir-5122, mmu-mir-5123, mmu-mir-5124a, mmu-mir-5130, mmu-mir-5133, mmu-mir-542, mmu-mir-546, mmu-mir-5619, mmu-mir-5621, mmu-mir-5623, mmu-mir-568, mmu-mir-5710, mmu-mir-598, mmu-mir-6241, mmu-mir-6335,
mmu-mir-6345, mmu-mir-6371, mmu-mir-6387, mmu-mir-6391, mmu-mir-6403, mmu-mir-6405, mmu-mir-6407, mmu-mir-6418, mmu-mir-6516, mmu-mir-6541, mmu-mir-671, mmu-mir-676, mmu-mir-677, mmu-mir-678, mmu-mir-6897, mmu-mir-6898, mmu-mir-6899, mmu-mir-6900, mmu-mir-6901, mmu-mir-6902, mmu-mir-6904, mmu-mir-6905, mmu-mir-6907, mmu-mir-6908, mmu-mir-6910,
mmu-mir-6911, mmu-mir-6913, mmu-mir-6916, mmu-mir-692-1, mmu-mir-6920, mmu-mir-6926, mmu-mir-6928, mmu-mir-6935, mmu-mir-6938, mmu-mir-6942, mmu-mir-6943, mmu-mir-6946, mmu-mir-6948, mmu-mir-6951, mmu-mir-6952, mmu-mir-6953, mmu-mir-6954, mmu-mir-6955, mmu-mir-6958, mmu-mir-6961, mmu-mir-6964, mmu-mir-6966, mmu-mir-6967-1, mmu-mir-6967-2, mmu-mir-697,
mmu-mir-6970, mmu-mir-6971, mmu-mir-6972, mmu-mir-6974, mmu-mir-6975, mmu-mir-6978, mmu-mir-6979, mmu-mir-6984, mmu-mir-6985, mmu-mir-6990, mmu-mir-6994, mmu-mir-6997, mmu-mir-7002, mmu-mir-7003, mmu-mir-7009, mmu-mir-7014, mmu-mir-7015, mmu-mir-7019, mmu-mir-702, mmu-mir-7020, mmu-mir-7021, mmu-mir-7024, mmu-mir-7026, mmu-mir-7028, mmu-mir-7030,
mmu-mir-7034, mmu-mir-7036a, mmu-mir-7036b, mmu-mir-7037, mmu-mir-7039, mmu-mir-704, mmu-mir-7041, mmu-mir-7042, mmu-mir-7045, mmu-mir-7046, mmu-mir-7048, mmu-mir-7052, mmu-mir-7054, mmu-mir-7058, mmu-mir-7064, mmu-mir-7065, mmu-mir-7067, mmu-mir-7068, mmu-mir-7069, mmu-mir-7070, mmu-mir-7077, mmu-mir-7078, mmu-mir-7079, mmu-mir-7081, mmu-mir-7085,
mmu-mir-7087, mmu-mir-7088, mmu-mir-709, mmu-mir-7090, mmu-mir-7092, mmu-mir-7116, mmu-mir-7212, mmu-mir-7213, mmu-mir-7219, mmu-mir-7224, mmu-mir-7236, mmu-mir-7237, mmu-mir-744, mmu-mir-7578, mmu-mir-761, mmu-mir-7649, mmu-mir-7650, mmu-mir-7652, mmu-mir-7653, mmu-mir-7655, mmu-mir-7661, mmu-mir-7662, mmu-mir-7663, mmu-mir-7665, mmu-mir-7670,
mmu-mir-7672, mmu-mir-7673, mmu-mir-7674, mmu-mir-7675, mmu-mir-7677, mmu-mir-7678, mmu-mir-7682, mmu-mir-7683, mmu-mir-7a-1, mmu-mir-8092, mmu-mir-8093, mmu-mir-8094, mmu-mir-8097, mmu-mir-8098, mmu-mir-8100, mmu-mir-8101, mmu-mir-8103, mmu-mir-8104, mmu-mir-8112, mmu-mir-8114, mmu-mir-872, mmu-mir-877, mmu-mir-96, mmu-mir-9769, mmu-mir-98,
mmu-mir-99b
